# Pyle Metaphyseal Dysplasia

Organism: Homo sapiens
Source: Enrichr library GeDiPNet 2023
Set type: genes associated with a disease
Resource: http://gedipnet.bicnirrh.res.in/

Genes (16):
POP1, GJA1, TMEM165, UFSP2, POLE, EXTL3, SFRP4, EPDR1, LONP1, RMRP, CDKN1C, COL2A1, NKX3-2, TGFB1, RUNX2, TRIP11
